Set: carbohydrates
Species: Homo sapiens
Database: Harmonizome dataset GeneRIF Biological Term Annotations
Set type: biological term
Association: gene-biological term associations from literature-supported statements describing functions of genes
Measurement: association by literature curation

Genes (22):
- PLOD3 (procollagen-lysine,2-oxoglutarate 5-dioxygenase 3)
- UCP2 (uncoupling protein 2)
- GLG1 (golgi glycoprotein 1)
- SOCS3 (suppressor of cytokine signaling 3)
- TLR2 (toll like receptor 2)
- EPM2A (EPM2A glucan phosphatase, laforin)
- PLIN1 (perilipin 1)
- PNPLA3 (patatin like domain 3, 1-acylglycerol-3-phosphate O-acyltransferase)
- CGA (glycoprotein hormones, alpha polypeptide)
- LIPC (lipase C, hepatic type)
- CGB3 (chorionic gonadotropin subunit beta 3)
- LGALS7 (galectin 7)
- MBL2 (mannose binding lectin 2)
- SIGLEC5 (sialic acid binding Ig like lectin 5)
- MC4R (melanocortin 4 receptor)
- C1GALT1 (core 1 synthase, glycoprotein-N-acetylgalactosamine 3-beta-galactosyltransferase 1)
- COLEC12 (collectin subfamily member 12)
- TLR4 (toll like receptor 4)
- LGALS8 (galectin 8)
- THBD (thrombomodulin)
- FCN2 (ficolin 2)
- PRTN3 (proteinase 3)
